Cynomys parvidens: curated Gene Ontology annotations
Source: UniProt-GOA
Evidence codes: ISS sequence or structural similarity

mitochondrial inner membrane (cellular component, GO:0005743)
- MT-CYB (Cytochrome b): located in, ISS
